# combined oxidative phosphorylation deficiency 54

Organism: Mus musculus
Source: Alliance of Genome Resources disease annotations
Evidence codes: IEA electronic annotation

A combined oxidative phosphorylation deficiency that has material basis in homozygous or compound heterozygous mutation in the PRORP gene on chromosome 14q13.

Associated genes (1):
- Prorp (protein only RNase P catalytic subunit): implicated via orthology, IEA based on PRORP (Hsa), mldr (Dme)

Identifier: DOID:0070427
Synonyms: COXPD54; PRORP-RELATED CONDITION
Parent terms: is a autosomal recessive disease; is a combined oxidative phosphorylation deficiency
